palmitoyl-CoA 9-desaturase activity
Bos taurus, Gene Ontology annotations

Catalysis of the reaction: hexadecanoyl-CoA + 2 Fe(II)-[cytochrome b5] + O2 + 2 H(+) = (9Z)-hexadecenoyl-CoA + 2 Fe(III)-[cytochrome b5] + 2 H2O.

Identifier: GO:0032896
Synonyms: palmitoyl-CoA delta9-desaturase activity
Parent terms: is a acyl-CoA desaturase activity
Aspect: molecular function
Evidence codes: IBA biological aspect of ancestor; IEA electronic annotation; ISS sequence or structural similarity

Genes annotated directly (2):
- SCD (stearoyl-CoA desaturase): enables, ISS; IBA; IEA
- SCD5 (stearoyl-CoA desaturase 5): enables, ISS; IEA
